# estrogen 16-alpha-hydroxylase activity

Organism: Homo sapiens
Source: miEAA, miRPathDB GO Molecular function mature

microRNAs (1):
- hsa-miR-3191-5p
